Organism: Homo sapiens
Source: Harmonizome dataset ENCODE Transcription Factor Binding Site Profiles
Set type: transcription factor binding site profile
Association: gene-transcription factor binding site profile associations by binding of transcription factor near transcription start site of gene in cell line
Measurement: transcription factor DNA-binding by ChIP-seq

Genes (822):
WDR53, POP1, FAM174C, TSC2, UBAC1, NEURL2, LOC283922, FAM222B, PSMB6, GALNS, COMMD8, TRPM7, DHRS1, SLC36A1, CENPW, AIDA, TRIM11, SCAF11, ZZZ3, TRMT2A, DNAAF19, PRELID1, ZC3H3, NDUFB6, TRAK2,
HDGFL2, TSFM, LMNB1, ITFG2, PRRC2C, SLC25A10, UTP25, SEPTIN2, DPH5, MIR4453HG, SNRPA, CCDC191, ATG3, PPIL4, HSF2BP, RBM18, TIMM13, POLR3F, PAK1IP1, GNS, MRPL55, TMEM42, DNPH1, HACL2, C6orf52,
MRPS15, RMDN3, EIF1B, HEXA-AS1, RNASEK-C17orf49, TDG, WDR62, SCFD2, IRF9, BLOC1S5-TXNDC5, SLC25A46, HPS4, PLEKHH3, CLPTM1L, SEPTIN7P2, KIAA2013, CRLS1, BLOC1S1-RDH5, SKIC3, ZNF292, SNORA50C, CDCA4, GNPTG, TAF11, LRRC14,
TBC1D20, STEEP1, SLC25A6, SUMF1, SLC49A4, LOC100506713, ATPAF2, CFAP410, FDXR, ZMYND12, DUSP3, ZBTB40, FKTN, EFTUD2, COG5, PHF7, MMS19, HNRNPH2, BLOC1S1, CCNK, CDK8, NAGPA, COX4I1, TBCEL, B3GALT6,
DDX49, GAN, ZNF140, HCFC1R1, CFAP68, MRPS18C, ASB7, KLHDC9, TNPO2, TUG1, SSNA1, ASPSCR1, DNAJB9, KLF11, NPTN, DDX51, PKN2, RPL13A, HBS1L, COPS8, LPIN2, HOXB7, DPH3, SNORD104, ODAD4,
IGF2R, MAPRE1, PLD3, ABCF2, FOXRED1, ZNF789, MIR564, USP14, PPCS, CCNT2, FBXW7, HMGXB3, TSEN2, KIAA1143, HOXA4, RLF, THAP8, MYO9A, NCAPH2, WDR7, LRRC40, ZEB1, ACTMAP, DNAJB12, DNAJC9-AS1,
TRMO, PHKB, TBL3, SMYD4, CIAO3, SLC16A13, ANAPC2, TMEM208, EED, HMGN2, RPL23, ZNF143, BLOC1S5, CCDC124, GNA13, ZNF2, FNIP1, NUP214, PIP5K1A, BRCA1, MTCH1, SAE1, AP2B1, DCTN4, CEPT1,
MRPL30, MIR4453, WFDC3, THAP5, ZNHIT6, MIR484, CC2D1B, ARFGEF2, HINFP, ZFYVE28, UBE4A, ATF4, CTC1, TMEM131, EIF3F, SRRD, CCDC86, FDXACB1, MCOLN1, STMN1, MIEN1, XKR9, UBN1, SLC60A2, COQ7,
SEC11C, ZNF576, GABARAP, PWP1, MIMS1, IP6K1, POLDIP2, GLMP, GATC, CENPP, RNASEK, DDX11L2, CHEK1, FEM1A, LOC100507564, UBAP2, MTHFR, DRAM2, MED20, PPP2R3C, IDH3B, LZTFL1, MED6, PDCD6IP, MAFG,
C1D, CTNS, LINC00652, HMOX1, MRM3, ZMAT2, MARF1, NARF, SHPK, HAUS5, ABT1, RRAGB, NOP9, GNPDA1, NAA30, UBAP2L, SPHK2, RPS6KB2, CREBRF, MARVELD2, TAF5, GID4, SERF2-C15ORF63, UBTD1, CFL2,
TRUB1, AK8, DNAAF5, MED13, RAB24, BYSL, BAP1, CLCN6, RPL19, VPS26A, GGCX, ATG4B, KPTN, SYNGAP1, WASHC2C, RPL18, KDM4C, PPP5C, PPP1R27, FBXL9P, RCBTB1, DLAT, CHERP, CTSD, CNOT1,
SGO1, PIGG, SPATA2L, SPRYD4, PI4KA, RRP1, ZNF721, NCOA5, B3GNT2, SUB1, TOMM7, BSG, QKI, RRM1, SPACA9, BUB3, SRD5A1, ABCA17P, UBE2B, NDUFA10, CDK7, SSU72, SLC35B2, MIR3917, WDR4,
ELAVL3, DXO, KLF10, RNH1, NUP188, GPSM2, TMTC3, TOMM6, LRRC37A3, OSGEP, EIF4G1, ESF1, BAG5, PURB, NRDC, DNTTIP1, ADI1, COPE, USP27X, HPS1, DZANK1, SF3B5, MRFAP1, GPKOW, RAB35,
ZNF805, CCDC59, HNRNPM, LOC93622, CLEC16A, AIRIM, ZNF318, EMC8, KLC4, FAAP100, PIAS4, ZEB1-AS1, RECQL5, SLC35A5, PTPN11, ZFP91-CNTF, PSMB2, GTPBP10, SIK3, BAX, CHLSN, WDR6, GATB, MFSD1, UQCRC2,
MRPL15, WWP2, CSNK1G2, RECQL4, MIOX, ZNF76, IFT74, SLC35F6, CACUL1, ATF1, CTDP1, GLA, RPIA, METTL25, PHAF1, ANKRD12, KLHL12, RAB21, RPA1, FLCN, PPP2R3B, CLCN7, SNORA21, RPS16, ATXN3,
G6PC3, UQCC6, HERPUD1, MTHFSD, NOL10, UVRAG, ZNF778, STRADB, PDK2, RNF166, EIF1AY, KLHL22, POLR1F, CNPPD1, UBXN1, PDPR, GRN, MAX, ZC3H15, SNORD46, SSR3, LDAH, KDM5A, GAA, EMC3,
TNKS2, AMDHD2, FEN1, TTLL5, RAB3GAP2, PRDX6, NEU1, RPS8, MIPEP, MRPL36, ATP6V0E1, NPHP1, ZC3H11A, EIF3K, RRAS, FAHD1, CDCA8, CCNYL1, RPLP2, DYM, SYNRG, NBR2, RETREG2, MZT2B, THOC6,
CAPN10, LAMP1, EMC7, TUBGCP6, MAP3K7, REV1, SGTA, LACTB2, MRPL4, CACTIN, AASDH, BUD23, SLC35E1, NDE1, ARL2-SNX15, NFX1, NUFIP1, RNF139, RANBP1, LARP7, RCCD1, GUF1, GIT2, LPXN, MRRF,
PABIR1, MOB2, ZZEF1, GUSB, SLC25A38, WASHC4, ADAR, USP20, MAP4K1, GTF2H3, TRAPPC5, RBM42, SRSF11, DNAJC9, SPTLC1, TXNIP, CLN3, NOL6, ZNF26, NTHL1, TRMT61B, CDK4, FAM220A, PLA2G4C, ZNF507,
DNAJC13, DNAJC30, AFF4, NOLC1, HPS5, CTU2, PPIG, ARSK, AP5Z1, RRP1B, TSLIG2, ATP5PO, RMND1, GTF2A1, EIF2S2, DNAJC8, PDSS2, C19orf47, ZC3H18, DLG1, LNPK, PTPDC1, PRKAR1B, ACOX3, RRAGC,
BCL6, TTI2, SCO2, ARMC9, NDUFAF5, CMTR1, DOLK, RNMT, ANLN, WDR75, ZNF426, FAM149B1, FBXO45, DDI2, DCPH1, WBP2, MICOS13, COMMD4, WASHC2A, VPS41, CCDC9, SNRNP48, RAB29, GATD1, TMEM237,
CEP290, COA8, ZNF367, RBM17, IPO11, CCDC77, SUPV3L1, ATP6V1H, TPP1, CNOT11, ZNF268, RAD52, ZFYVE26, GET3, RPL8, NRAS, MFSD11, HEXA, ZNF503-AS2, MCRIP1, TFB1M, TMEM230, RIDA, EIF3D, HSPE1,
LONP1, EIF2B1, ZFP91, CDK11B, GLYR1, PHF12, GNB2, LTAP1, LOC100506469, TRIM37, RAD18, ELP3, HAGH, PGBD4, HSPBAP1, TSPEAR-AS2, NDUFS6, EIF4E, CYP46A1, UBQLN1, CYB5D2, GPALPP1, ARHGAP12, TMEM116, MAGOH,
TRIAP1, VMA12, LAMTOR1, STK25, ZFP64, THAP4, NAPA, CWF19L2, SCAMP3, NUDT9, PRPF31, ATP6V0B, CCNA2, SPCS2, ATIC, HDLBP, LEO1, DVL2, LINS1, GGA2, SLC37A3, CHMP1B, TIGD6, ZBED6, RHEBL1,
EPRS1, SLC7A11, CHMP4B, TXNL1, CHMP4A, ORMDL3, EEF2, ECD, WASHC5, SF3B1, DNAAF1, RCAN1, MIR636, U2AF2, ADPGK, KHDRBS1, CEP162, BOLA1, FLJ30679, TOM1, PELP1, UTP20, ZNF133, KIF15, SCARNA27,
ZNF79, SLC31A1, LMF2, DHDDS, BMP2K, PLIN2, RNASEH1, PEF1, ATXN1L, PRMT3, MITD1, RBM15B, MORF4L1, ATG7, ANKS1A, YBX1, TRPC4AP, RAD50, SAP30BP, VPS11, MRFAP1L1, ILF3, PLAA, KAT5, POLR2K,
TOP3A, SPNS1, RAD23A, TRAPPC2L, FANCD2, ZNF503, FAF1, MIR4727, UBE2Q1, BANP, DUS4L, TMEM147, SMPD4, GET4, DYRK1A, TBK1, SMCR8, YPEL5, MAFG-AS1, SIRAL1, RPL13AP5, SRBD1, ATG5, CDIP1, ATP6V0D1,
HELQ, ERG28, FDX2, NAA40, POP4, ZNF614, PIGU, RPP14, N4BP1, MED9, MARCHF8, ACAD9, SRPRA, APEX1, BROX, VPS50, GHITM, CIDECP1, SNAP29, LOC100270804, ZNF862, PRXL2A, PGCKA1, CWF19L1, LOC645513,
HSPE1-MOB4, OR2A14, THUMPD1, NSUN2, BDP1, ATG16L1, C9orf78, HEMK2, CCNT1, SLC25A16, BOD1, MATCAP2, PRORP, QTRT2, GLOD4, SIRT1, NOC4L, MRPL2, ATP6V1E1, ATP6V1C1, RALGAPA1, DCAF8, PRPF3, NEURL4, THRAP3,
TRMT44, COMMD9, ERP29, MAGOHB, BPTF, HDAC4, RPUSD4, ANGEL1, KLHDC4, RABEP1, TSN, KPNA3, PCOTH, ELOC, SRSF2, QTRT1, SNORD55, LOC100506023, U2AF1, NOL8, CATSPERD, ZGRF1, MIR611, ABCA3, FOXRED2,
MED27, PFAS, ZFAND2A, VGF, SKAP2, XRRA1, NPL, FBXW9, CDK11A, SETD3, CTNNBL1, C1orf35, MAP2K1, CTSA, LOC644656, EXOSC9, MED28, SCAF1, SPPL3, NSMCE2, KANSL1L, KMT2A, TMEM258, KIFBP, DHX35,
RAD9A, TSR3, PANK3, ZNF815P, MORC2, ZMYM6, CD164, ATP6V1G1, PIP4P1, SDF4, AOPEP, TFPT, CAMK2D, MIR1282, SOCS5, CWC25, NUP153, IRGQ, RIMOC1, RANBP6, CUTA, NUBPL, AGTRAP, RBM33, SNRPC,
SLC25A13, HAX1, NARS1, CAHM, HSDL1, GTF2H1, TRAPPC8, VPS33A, PHC3, ARL2, OXNAD1, ITFG1, FKBP15, HSD11B1L, SLC38A7, DNAJC19, PINX1, DFFA, MLX, HSPD1, MFN2, NEK2

Set: ATF3_HepG2_hg19_2
